# increased systemic vascular resistance

Organism: Rattus norvegicus
Source: Rat Genome Database, Mammalian Phenotype annotations

increase in the normal force opposing blood flow in the peripheral blood vessels

Genes whose perturbation gives this phenotype (2):
- Mc4r (melanocortin 4 receptor): PMID:24400148
- Adora2b (adenosine A2B receptor): PMID:26385692

Identifier: MP:0004878
Synonyms: increased SVR
Parent terms: is a abnormal systemic vascular resistance
